# denticle field

Organism: Drosophila melanogaster
Source: Alliance of Genome Resources curated wild-type expression

Region of embryonic and larval ventral cuticle that displays denticle belts. It develops from the denticle field primordium.

Genes expressed here (1):
- ovo (ovo): (embryonic stage 17, RNA in situ) PMID:10781057

Further genes annotated to more specific terms (7):
mas, sha, sr, shot, m, y, l(3)E8-3-54

Identifier: FBbt:00016012
Parent terms: is a trichome field; is a ventral ectoderm derivative; part of embryonic/larval cuticle
Child terms with annotated genes: ventral denticle belt (8)
